Frasier syndrome
Rattus norvegicus, Rat Genome Database disease ontology annotations

A syndrome that is characterized by gonadal dysgenesis, streak gonads, progressive focal segmental glomerulonephropathy and the development of urogenital cancers that is the result of mutation in the WT1 gene.

Identifier: DOID:0050438
Parent terms: is a autosomal dominant disease; is a syndrome; is a end stage renal disease; is a 46, XY Disorders of Sex Development
Evidence codes: ISO sequence orthology

Genes annotated directly (1):
- Wt1 (WT1 transcription factor): ISO from CTD; ISO from OMIM; ISO from ClinVar PMID:10094551
